Organism: Mus musculus
Source: singleCellBase
Tissue: Muscle

Markers, PMID 32248062 (2):
Kdr Pecam1

Markers, PMID 33148801 (1):
Pecam1

Cell type: Ec, Muscle
Papers: Temporal Dynamics and Heterogeneity of Cell Populations during Skeletal Muscle Regeneration | Degenerative and regenerative pathways underlying Duchenne muscular dystrophy revealed by single-nucleus RNA sequencing
